COLO 320DM
Homo sapiens, Harmonizome dataset Klijn et al., Nat. Biotechnol., 2015 Cell Line Gene Expression Profiles

disease: colorectal adenocarcinoma (Cell Line Ontology, CLO_0002546)

Set type: cell line
Association: gene-cell line associations by differential expression of gene across cell lines
Measurement: gene expression by RNA-seq

High expression (1315):
ARG2, FARS2, ATPAF1, POLR2D, IWS1, THBS4, UBXN7, PVT1, HDHD5, ERCC3, SMPD4, SAP130, MYC, ESD, DEAF1, DIS3, UBAC2-AS1, KATNB1, UGGT1, SFT2D3, SELENBP1, STXBP1, PAICS, DCAF16, TRAP1,
MED4, GCA, SUCLA2, LRRC49, MIR1204, WDR33, TARS2, NUDT15, MZT1, MIR3911, RADX, NANP, FXN, APH1A, WDPCP, RAC3, BORA, DNM1P35, HMGXB3, KBTBD6, ZNF771, LGALSL, EFCAB14, ENSA, KCTD12,
LRATD2, SMC5-DT, RHPN1-AS1, SSR3, NUFIP1, DLEU1, LIMS1, AMER1, MTX3, PTCD3, LCLAT1, FAM81A, ODC1, TMX4, TMEM177, MRPS34, ABAT, ALDH18A1, PIBF1, GRPEL1, GOLPH3L, CFAP20, PGK1, ATP11C, PROSER1,
G6PC3, PLD6, IMP4, KLHL8, JADE3, LOC143666, FANCL, OSTC, FBXO11, CCDC175, NMRAL1, PPM1B, MAP3K13, AMMECR1L, FBXO45, ANAPC5, LINC00910, USPL1, NCBP2AS2, TBC1D4, LOC100506922, KLHL15, STRA13, NKRF, LOC100507599,
MRFAP1, BDH2, REXO4, PUS1, HNRNPD, TMEM266, RPL13, PXMP2, ASIC1, CSRP2, BOLA3-DT, SRSF9, AKAP11, NDUFAF7, STK38L, GATC, PODXL2, DDX28, LYRM4, CIAPIN1, GPR179, PMPCA, RNF168, MED28, CEP112,
MRPL23, PGAM5, TEX10, POLR2C, EFCAB14-AS1, ENTREP3, MAGEF1, LRPPRC, KMT5A, CCDC148, ZNF70, MYO1H, CEBPZOS, WARS2, NPIPA2, NKD2, RNPS1, COQ9, ADAM11, ECI2, MAP7D2, PSME3IP1, ZMYND19, USP27X, PYCR1,
NAIF1, PKP4, GAA, CBR4, TXNRD3, GAREM2, MCL1, THUMPD2, TRMT10C, MAPKAPK5-AS1, BNIP3, MZT2B, FRAS1, ZNF639, RCHY1, MRPL30, CEP83-DT, WNT2B, CFAP36, MTFP1, MAP3K2, PLIN5, LRFN1, BTBD2, RAB28,
MIF, ZNF213-AS1, IRX5, EXOSC6, PIGY, TSPAN7, MIF-AS1, SOX12, APRT, UBE2O, CEP83, MRPS2, POTEF, MRPS26, ZBED5-AS1, RFXAP, BRD7, EARS2, DNAJC3-DT, SCML1, UBAC2, KREMEN1, CHD1L, INTS12, MRPL57,
THAP11, GOT2, SEMA3G, LDHA, PNPT1, FANCC, GARNL3, METTL26, MTERF2, EXOSC2, SENP2, METTL17, SCML2, ZNF174, WDCP, SCAI, MEGF11, ST7L, NOTUM, ZNF74, ARF2P, RSL1D1, PTRHD1, PRDX4, MRFAP1L1,
NDUFB10, DIPK1B, TCEA3, NELFA, ADISSP, TTC28-AS1, GPSM1, GTF3A, COQ10A, MAP3K15, TMEM106C, DGUOK, EIF2B1, NME4, POLR3K, BCKDHB, ZP3, PTPN1, TSR2, SPAG17, SLBP, LOC100506207, ENTR1, TOP1MT, VRK2,
ATG10, HSDL1, LOC729088, MMP11, TIGD1, ENDOG, AGBL5, VPS8, OPLAH, PRPF3, ZDHHC8, BCKDK, PSMD10, PPP3R1, GTF2F2, SERAC1, NOP14, RRP8, MKS1, HMGN5, DENND1A, NOCT, GSS, PABIR1, PRR14,
DUSP19, IPO5, MPP2, GSTM2, TFAP4, SLC2A4, PLEKHG4, KBTBD7, TEX56P, DCXR, AXIN2, TMEM186, PPP1CC, ASPNAT, YDJC, ADCY7, EEF1E1-BLOC1S5, NPIPA3, NUP93, LINC01311, ADAMTSL4, PDP2, GATB, ATL2, RBBP6,
GTF3C2, TRUB2, CORIN, RPL34, ZNRF3, OXR1, CNBP, ADGRA3, ZKSCAN2, PPAT, TSLIG3A, VCF2, ZNF674-AS1, LOC646021, ZBTB34, SRP54-AS1, POLR2H, NT5C3B, HSD17B10, USP10, TUFM, CHRNA5, NFATC3, ZC3H10, MRPL19,
ANP32E, PPM1L, ZCCHC3, TRMT61B, FAM161A, SLC7A8, CNNM3-DT, EEF1E1, PEBP1, LOC400099, EMID1, MOV10, DBP, DHX57, CHCHD7, COX7A2L, RIOK1, NAT10, PHB2, LEMD3, RUNDC3B, ENOPH1, TPI1, APEX1, RND2,
CRNDE, EMILIN3, VGLL4, PLEKHO1, SNRPA, EIF2B5, WNT10B, EIF3J-DT, TIMM8A, DTD1, RITA1, UCHL3, SPACA9, NUBP2, DCTPP1, NKAP, CLHC1, ATP5F1D, LOC100653247, B4GALNT4, MLST8, RCBTB1, GEMIN6, RANBP1, MBIP,
MYL6B, POLR3E, PI4K2B, FLJ41757, HLTF, NIPSNAP1, MDH1, CACNB2, MRPL1, NDUFA8, NT5DC2, DOCK9, DYNLL2, POU6F1, RPL36A-HNRNPH2, SELENON, C22orf39, C8orf33, ITM2B, MSI1, ATP6V1E2, HAUS4, SLC16A1-AS1, HPDL, PAM16,
FAHD1, PCCB, EP400P1, METTL9, PDK1, SMIM45, WDR59, MSH6, MID1IP1, POGLUT2, SLC39A8, KCNQ4, FAHD2B, SNORD89, WDR43, SETD6, FAM216A, CSNK2A2, H1-10, GFOD2, PARP8, ALDH1B1, ZNF385A, N4BP2L2, CS,
KPNA3, CHCHD6, COMMD2, COG6, ARHGEF25, KIAA1958, METTL2A, RPL35A, FAM241A, NRGN, TIGD6, POLR1D, CCNJ, PDF, DYRK2, NUTF2, GDF1, PTCH2, GPM6B, FBRSL1, ZCCHC14, LOC93622, RBM12, MRPL41, HNRNPK,
USP30, SIRT4, LOC100506127, CERS1, CDK8, NKD1, PHKA1, RBM10, LOC100289092, LTA4H, ZNF385C, ASB13, TFDP1, FAM117B, B3GNT1, ZNF605, PAIP2B, PFKM, PFN2, CLYBL, CDR2, ROBO3, SDHAP2, TRA2B, OGFOD1,
TNIK, ODAD4, NSMF, MRPL28, RLIM, MSL2, GTF3C4, RNF208, DHODH, RHOBTB1, EMD, LOC100130219, DUSP22, CCT7, LOC257396, WASHC3, ZBTB26, MCM2, SAP18, ZBTB33, RABL6, LINC01816, PSMG4, LYAR, CSPG5,
ACADSB, VPS72, PPM1G, CSTF2, PET117, KLHL13, WDR5, PTCH1, RFC5, MPST, MIR210HG, B9D1, DCUN1D2, PRPS1, ZMYM3, KDM4D, ADPRHL1, PRKAB2, LIX1L, MLF1, DAZAP1, ABHD10, HTT, RARG, POLE3,
ZNF280C, LINC00652, TOR2A, PES1, PTMS, POLR1B, EVI5, LONP1, PDHA1, AMFR, ZFHX3, TMEM18, SLC25A39, RPL35, PRMT5-AS1, STARD7, RFC3, EIF1AX, MTRFR, DDTL, MIR4721, ACTR1B, PSMB5, FAM222A, HSDL2-AS1,
STK24, TSPAN6, CENPO, FAM184B, NPHP1, CDK4, P3H4, SNHG7, CCNI, BLOC1S5, PIGF, TMCC1-DT, SNRPB, GTF3C2-AS1, CNNM3, LETM1, GNAL, MSX1, ITGA2B, SLC16A1, WBP4, MIR17HG, ZNF284, KDM2B, DLX4,
USP39, RMI1, DCTN2, EPOP, GPALPP1, KLHL9, BCKDHA, EBPL, APBB1, MOB3C, SLC25A26, NUDT21, ALDOA, HNRNPA1, UCK2, DDX51, LAS1L, CASKIN1, ENO1, SARNP, ANP32B, TET1, PARL, LDHD, CBS,
DDT, MRPL45P2, NAA16, AAAS, UBA1, ZNF703, LAGE3P1, EWSR1, PCBP1, RFC4, MOGS, RBM20, CRKL, SNORD60, CLN5, IFT80, NPIPA1, GPRASP3, BIN1, FNDC5, UTP3, ACVR2B-AS1, HNRNPH2, RILPL1, LOC100289361,
CPED1, CRY1, XXYLT1, DNAJC19, CCDC59, ASPSCR1, PTGR3, ABHD17B, GGA2, REV1, CAMKK2, AK8, GCSH, RANBP10, THAP4, GINS2, SRBD1, NEK3, MRPS9, ZNF598, SF3B4, RDH14, MPG, EMC8, TOLLIP-DT,
HADH, LARGE2, DKC1, THTPA, FAM131B, ATP2A1, PRRT1, MAZ, USP13, SLC25A10, STON1, UPF3B, PFDN2, TDRD3, METTL3, AK1, NKAPP1, ATP5MC2, RNF138P1, SV2A, ARHGEF9, EIF2A, SNRPD3, PA2G4, RBMX,
CPNE7, NCOA1, ARL2BP, IMMT, AOPEP, UNC119B, C12orf43, RPLP2, DHRS4, EGFL7, SNRNP48, THSD1P1, TSFM, DOCK11, CCNB1IP1, ALOX12B, KANSL3, HEATR3, HPRT1, ZMYM2, CD81, DYNC1LI2, GYG2, MAPK12, C9orf43,
CYC1, MMAB, FUNDC2, HS1BP3, CACNB4, NDRG2, CNOT6L, L3MBTL3, KLHL41, UBE2I, EPB41, MIR570, RPL36A, INVS, DNAJC12, KLHL23, C1QL4, YEATS2, VPS25, RBM26, CRHR1, MARS2, GALNT18, C1orf54, STAB1,
UBE2K, PGAM1, NOC4L, GATD3, ATP5MC1, CDKN1C, MYH7B, MIR943, HAUS3, PRMT5, YY2, HDIP1, TBCCD1, RPL22L1, URM1, DBR1, MBTD1, LINC00235, TBC1D8B, UQCC6, LOC100506746, PHOSPHO2-KLHL23, UFM1, FAM131A, LOC100129033,
COLEC11, DPM2, SLC33A1, FKBP1A, MEIS1, NDUFAF2, RFNG, TIMM10B, RFC1, GRK4, PHGDH, GAMT, ABHD14A, DOC2A, MPHOSPH8, NDUFB11, SERGEF, DGCR8, BOLA1, LETMD1, LDHB, GMPS, DNAJC15, BBS2, MFAP2,
LINC02210, SLC37A4, CROCC, UBALD1, MIX23, IMP3, STON1-GTF2A1L, UNK, TSC22D1-AS1, DHX36, TACO1, TMEM41A, TRDMT1, SETD1A, TOGARAM2, ABCB7, METTL22, LSM6, DRG1, MRPL12, CPSF3, FTO, PLAG1, NONO, PLD1,
YWHAQ, LOC100506314, LOC100147773, SERP1, TMEM44-AS1, EFNA3, GPATCH8, LOC100288842, PALD1, TLCD5, CCDC50, ZNF764, SLC2A8, SLC25A41, CTRL, FTO-IT1, BIRC5, ACRBP, GPR75-ASB3, ACTL6A, FKBP11, RNASEH1-DT, RMND5A, VPS45, UQCR10,
SMO, TMEM253, NEDD8-MDP1, E4F1, NT5M, OXLD1, MTA3, LOC100507395, PSKH1, IPO8, FBXW9, GYG1, ANKMY2, ASB3, SLC11A2, FKBP4, THEM6, MAP6D1, GINS3, CHEK2, TWNK, MIR4700, KHDRBS1, ANKRD34A, PLAGL1,
C2orf68, PEX5, KDM5C, ENKD1, RNASEH2B, WDR3, MKKS, HNRNPA1P10, MRPS25, SPNS1, UBE2L3, STX17-AS1, EIF4B, CDYL, GTPBP8, CCDC117, STRBP, TPST2, PYCR3, FIP1L1, TET2, GRSF1, CIAO1, IAH1, SF3B5,
PGM2, NXPH4, NEDD8, UGP2, KNOP1, SERPINI1, DDX39B, PRMT7, RPL7A, CPSF6, HMGB1, KARS1, ITPA, GTF3C5, RPUSD2, NCBP2, DDX18, ZBTB39, RIBC1, FAM184A, ATP6V1G2-DDX39B, DICER1-AS1, LINC00471, ELK1, COA5,
PSMB1, TFDP2, YARS2, FUZ, LOC644762, LOC100506473, RPL27, FBXL19, MCRIP2, LOC100507656, ZNF586, FUBP1, MISO1, ZNF263, RHBDD3, XPA, COPS4, LOC728024, LINC01521, PRMT3, WDR53, NOP14-AS1, NME1, GOLIM4, AMIGO1,
PCID2, TRIM45, SPDYA, RABEPK, HDGFL2, ADAMTS13, DARS1, SMUG1, CDADC1, DUS1L, BLOC1S5-TXNDC5, NDFIP2, AASS, PTGES3, LOC400590, SRP68, DNAJA3, QSOX2, PDCL, TXNDC5, KCNIP4, NFU1, MTRF1, SBNO1, FGD1,
GYS1, C20orf96, FKBP10, LOC554206, CLCN2, CTBP1, LOC440600, MRPL3, ALDOC, GPI, CEBPZ, CHRNA3, CES3, HIC2, SESN1, U2SURP, NCAPH, VKORC1, ZNF141, RPRD2, BCL2L2-PABPN1, DHX40, EPB41L2, GALK1, UTP14C,
NEURL2, FAM162A, CFAP96, ZNF821, MAP2K6, HAGHL, LOC100129917, ECSIT, POC1B-GALNT4, RNF34, LOC100129931, ATP6V1A, SET, C9orf72, TOMM34, VMA22, DEPDC4, PABPN1, PSPC1, CRACD, DMAC1, CHST7, GTF3C1, PRKD3, EML4,
VPS33A, PKN3, LOC256880, GRPEL2, LSM7, PGRMC1, CUL4A, TADA1, TXNRD2, PRDX2, DPP7, RPL24, VWA8, HS6ST1, TMEM263, SMARCB1, TBC1D10B, QDPR, XPO4, BACH2, LOC100507316, NOA1, SNRNP25, SDHAP1, ARPC1A,
OBI1, LDAH, NOB1, SCARNA22, CA14, CD4, ETAA1, ZNF768, PLCXD1, NDUFA11, DDX23, RPP25, PCGF3, DIRAS1, AMPD1, FSTL1, MCRS1, GALNT4, MRPL38, PCNP, MEX3A, MZT2A, LOC100507346, RAG2, ZSWIM3,
TMEFF1, LOC100272217, CARM1, FBXL9P, COA3, NME1-NME2, NT5C1B-RDH14, WDR54, DENND5A, SKA2, FLYWCH2, DBNDD1, UBAC1, H2AC20, SMAD4, TGIF2, ACP1, TBX10, NTMT1, D2HGDH, MIR3682, CFAP73, LOC100506083, NHS, BLOC1S4,
ANKRD17, SLC7A5P1, KAT8, HOMER2, ILF3-DT, HAUS7, RFWD3, MTIF2, DCAKD, EBP, PRKAR2A-AS1, NFATC4, LINC00539, DHRS4-AS1, AIFM1, UQCC4, STRN, EFTUD2, FBXO31, ZNF205, FAM120A2P, HNRNPC, SCRN2, MIPEP, SLC6A8,
MORC4, H2AZ1, ANAPC7, KDM1A, OTUD7B, AARSD1, RNF157, FUNDC1, GNG7, SUV39H1, NREP, SLC25A22, MCCC1, TBC1D1, NPM3, AMHR2, RPS7, CDC14A, LOH12CR2, COPZ1, HNRNPL, FAM53C, SLC25A33, ZNF182, ATG7,
AMD1, PDK2, TBC1D14, TEDC2, ZNF691, TBKBP1, SLC27A5, LAGE3, RPS15A, MRM3, DIABLO, ATP5PB, MAPKAPK5, CENPT, BCL9, NPRL3, GTPBP3, CCDC124, SANBR, TGDS, SNX31, MOSMO, LINC01530, SSC4D, CDKL5,
MRPS7, FUS, ADNP2, ZNF420, CHTF8, GFER, ALKBH2, ING1, HPS4, TMEM101, SNORA84, PHPT1, COG3, TMEM33, RPIA, IDH3B, CD320, KLRG1, CEP68, TMEM129, CMTM4, THAP7, EME1, TMEM38B, CHPT1,
ZC3H8, HDAC5, NDUFAB1, TTLL12, C12orf76, PAN2, EMC9, GATD1, CAMK1, MORN2, POLE, ADNP, ERI3, MRPL40, MATR3, MCTS2, CTBP1-AS, KCNN1, SCFD2, SNRNP27, CHTOP, GUF1, LOC283887, KLHL11, TMEM161A,
RPN1, CDIP1, CLNS1A, TIMCC, GPN3, MIR3658, KHDC1, NICOL1, RAP2A, MRPS22, FKBP5, ZNF555, CARS2, MBTPS1, VMA21, NARF, PRR14L, ATP5F1B, ZBTB45, MIR3651, PAXIP1-DT, RUFY3, LRP3, LINC00674, ENO1-AS1,
ANKRD31, TRMT2A, MAN1C1, PLK1, SOS1, GJC1, SENP5, CLGN, FAM156A, ZNF500, PDIA6, TRAFD1, SEPTIN3, SLC25A30, LOC100506518, OLMALINC, PDCD2, TSNAXIP1, UPF3A, HIRIP3, CMTM1, TBC1D19, LOC285074, PDXP, SMARCD1,
CHCHD10, SART3, NIN, FBXO33, LRGUK, CAVIN4, CCNF, COX18, GADD45GIP1, IGBP1, GMPR2, ERO1B, FXR1, ERCC6L2-AS1, AXIN1, ZNF850, BRWD3, SAFB, LYG2, SPATA25, KLHDC9, XPO6, POC1B, CHCHD5, ZNF205-AS1,
ZNF696, C1QBP, RNF43, PARP16, TCF4, ARMH4, FBXO43, PRDX5, CCDC102A, NDUFA9, AMDHD1, TRAPPC2L, ZC3H13, UBE2N, NTPCR, NAA25, TSTD2, RSAD1, MSH2, NACA, TRMT2B, C9orf85, GSTA4, NTHL1, TELO2,
ZNF514, ZNF782, TPGS1, MTNAP1, TIMM13, RPS27A, PIERCE1, PPOX, C17orf58, RMI2, ARLN, HIRA, TMEM131L, DGCR6L, ZNF512

Low expression (295):
SH3GLB1, CDHR2, APOBEC3F, ZC3HAV1, KLF10, APIP, SLC35D1, RIPK1, ANXA2P2, SCARF1, ANKIB1, MFSD6, SPOPL, SLC25A34, STXBP5-AS1, TOR1AIP1, IL17RA, ADGRG4, RALGAPB, EFR3A, AZIN1, SERINC3, MANEAL, SNORD75, FLACC1,
SP140, WIPF2, ANXA2, ZNF792, PFKP, ZNF543, NQO2, IFNAR1, LOC100049716, SLC12A2, TPRG1L, RETREG1, TRAF3IP2, DOCK1, CMPK1, PTPRH, AGFG1, SMG9, NPTN, TCIRG1, SOCS3, ZC3H14, RTCA, TBX19, ISG20,
PRKAA1, LMCD1, PYROXD2, CSRP1, ZFAND2A, CNTF, ANKAR, LY6G5C, SLCO4A1-AS1, QKI, MGAT1, LEPR, MAD1L1, NR1H2, ACBD3, RPS10P7, UHMK1, TMBIM4, PLEKHB2, SLCO4A1, KLHL5, KCNJ14, PCDHGB4, SERPINB1, OSBPL10,
PCDHGA1, MVP, COX7A1, PCDHGA3, PCDHGB3, PCDHGA8, STAM2, KIF20B, PPFIA1, PERM1, PCDHGA2, PCDHGC5, DLGAP1-AS2, PCDHGA7, PCDHGC4, PCDHGB6, PDP1, CDH4, PCDHGB5, ZFP36, FLJ23867, MYLK4, PKD1L1, IQGAP1, SLCO3A1,
CYTH2, CLCN4, PCDHGA9, KRABD3, DERL1, TMEM138, PCDHGA6, ZXDA, PCDHGA5, LOC100506499, PCDHGC3, DUSP4, ADHFE1, ADIRF, QSOX1, REEP3, SQSTM1, SPSB1, MTF1, DOCK5, PCDHGB2, TRAPPC10, CAP1, PCDHGA12, BROX,
COQ10B, SNX14, DND1, MYH9, ARF6, AAGAB, SEL1L3, SERPINB8, ALS2, LOC153684, WWC3, PCDHGA4, TMEM86B, MBOAT1, INPP1, POU5F1, PCDHGB1, PCDHGA11, ARHGEF18, MYD88, PALM2AKAP2, TMEM121B, HERPUD2, TRIM56, ZMIZ1,
SPRY4, CCDC192, S100A11, FAM91A1, LTN1, PCED1B, EVL, PCDHGB7, MYO10, CD14, TMEM151A, ADIRF-AS1, ZBED6, FAM111A, PDGFA, VPS41, HCST, HELZ2, CERT1, CCDC181, POU2F2, LINC01963, LITAF, SLC26A5, ARHGAP1,
RELCH, ANKRD53, TRANK1, RPSAP9, MIR3916, GSDMA, NIBAN1, NEK7, AGFG2, TMEM140, PNPLA6, PPP1R18, S100A6, PPP1R15A, EDEM3, DLGAP1-AS1, CCM2, APOBEC3B, TP53I3, ZDHHC5, VPS50, TP53INP1, CLMN, PMS1, IER5,
STAT1, MICA, TTPAL, ADAM8, RSPH3, GGNBP2, FOS, SLF2, MIR4321, PHTF1, GREP1, INTS4, NPC1L1, ZFAND2B, KLHDC1, ZNRF2, SPATA13, RASA2, ANPEP, RIGI, PXDC1, CCNP, ZNF217, ALDH3B2, TOR1B,
RIPK4, BLCAP, LINC00673, NFE2L2, MORC3, ASCC3, TACR2, DNAJB1, ZNF462, CAMK2N1, HLA-C, ABHD2, TPPP, APOL6, POTEI, CIDECP1, TRIP12, SEC23IP, TMEM9B, MAP2, LOC100652897, PCDHB10, OSTF1, MGAT5B, RDH10,
C5orf22, WNT9A, IKBKE, AIG1, TPK1, CHKB-DT, CD274, CDKN1A, SP100, FBXO4, DAPK1, NRDC, HCN2, SH3BGRL3, HERC4, PCDHGA10, LGALS3, TACC2, AHNAK, TRIP11, LRCH4, KLF4, SERTAD1, USP8, VANGL1,
TREX1, JADE2, LTBR, BLZF1, SPSB2, GABPA, SP140L, USP40, SLC37A1, ANKRD13D, PTPN21, LRRC37A6P, KCNN4, BCL7B, CHUK, NAPEPLD, RPS6KA2, POTEJ, SEL1L, PHLDA3
